GO Cellular Component Annotations
Organism: Homo sapiens
Source: Harmonizome
curated annotations of genes with cellular components

ORMDL3, SPTLC1, SPTLC2, SPTLC3, SPTSSA, SPTSSB (serine c-palmitoyltransferase complex; An enzyme complex that catalyzes the transfer of a palmitoyl on to serine, forming 3-dehydro-D-sphinganine. (Gene Ontology, GO_0017059))
ATP6V1H (vacuolar proton-transporting v-type atpase, v1 domain; The V1 domain of a proton-transporting V-type ATPase found in the vacuolar membrane. (Gene Ontology, GO_0000221))
BECN1, PIK3R4 (phosphatidylinositol 3-kinase complex, class iii, type i; A class III phosphatidylinositol 3-kinase complex that is involved in autophagy. In budding yeast, this complex consists of Vps30p, Vps34p, Apg14p and Vps15p. (Gene Ontology, GO_0034271))
RAB3A, SLC18A3, SYT1 (clathrin-sculpted acetylcholine transport vesicle membrane; The lipid bilayer surrounding a clathrin-sculpted acetylcholine transport vesicle. (Gene Ontology, GO_0060201))
HM13, PKD2, SPPL2A, SPPL2B, SPPL2C, SPPL3 (integral component of cytoplasmic side of endoplasmic reticulum membrane; The component of the endoplasmic reticulum membrane consisting of the gene products that penetrate only the cytoplasmic side of the membrane. (Gene Ontology, GO_0071458))
ATP5F1B (proton-transporting atp synthase, catalytic core; The hexamer that possesses the catalytic activity of the mitochondrial hydrogen-transporting ATP synthase. (Gene Ontology, GO_0045267))
COL13A1 (collagen type xiii trimer; A collagen homotrimer of alpha1(XIII) chains; type XIII collagen triple helices span the plasma membrane. (Gene Ontology, GO_0005600))
PSMD14, PSMD3 (proteasome regulatory particle, lid subcomplex; The subcomplex of the proteasome regulatory particle that forms the peripheral lid, which is added on top of the base subcomplex. (Gene Ontology, GO_0008541))
ADAM8 (dense core granule membrane; The lipid bilayer surrounding a dense core granule. (Gene Ontology, GO_0032127))
NOS1AP (l-type voltage-gated calcium channel complex; A type of voltage-dependent calcium channel responsible for excitation-contraction coupling of skeletal, smooth, and cardiac muscle. 'L' stands for 'long-lasting' referring to the length of activation. (Gene Ontology, GO_1990454))
EIF2B1, EIF2B2, EIF2B3, EIF2B4, EIF2B5, EIF2S1 (eukaryotic translation initiation factor 2b complex; A multisubunit guanine nucleotide exchange factor which catalyzes the exchange of GDP bound to initiation factor eIF2 for GTP, generating active eIF2-GTP. In humans, it is composed of five subunits, alpha, beta, delta, gamma and epsilon. (Gene Ontology, GO_0005851))
ATP5F1A, ATP5F1C, ATP5F1D, ATP5F1E (proton-transporting atp synthase complex, catalytic core f(1); The sector of a hydrogen-transporting ATP synthase complex in which the catalytic activity resides; it comprises the catalytic core and central stalk, and is peripherally associated with a membrane, such as the plasma membrane or the mitochondrial inner membrane, when the entire ATP synthase is assembled. (Gene Ontology, GO_0045261))
SAMM50 (mitochondrial sorting and assembly machinery complex; A large complex of the mitochondrial outer membrane that mediates sorting of some imported proteins to the outer membrane and their assembly in the membrane; functions after import of incoming proteins by the mitochondrial outer membrane translocase complex. (Gene Ontology, GO_0001401))
RCC2 (chromosome, centromeric core domain; The innermost portion of the centromeric region of a chromosome, encompassing the core region of a chromosome centromere and the proteins that bind to it. (Gene Ontology, GO_0034506))
ATXN1, NXF3 (nuclear rna export factor complex; A protein complex that contains two proteins (know in several organisms, including Drosophila, as NXF1 and NXF2) and is required for the export of the majority of mRNAs from the nucleus to the cytoplasm; localized in the nucleoplasm and at both the nucleoplasmic and cytoplasmic faces of the nuclear pore complex; shuttles between the nucleus and the cytoplasm. (Gene Ontology, GO_0042272))
CCNY, CDK14 (cytoplasmic cyclin-dependent protein kinase holoenzyme complex; Cyclin-dependent protein kinase (CDK) complex found in the cytoplasm. (Gene Ontology, GO_0000308))
PRPH, UPP2 (type iii intermediate filament; A type of intermediate filament, typically made up of one or more of the proteins vimentin, desmin, glial fibrillary acidic protein (GFAP), and peripherin. Unlike the keratins, the type III proteins can form both homo- and heteropolymeric IF filaments. (Gene Ontology, GO_0045098))
ASS1, HTR2A, KCNJ11, SACS, SPTBN4, SRD5A2 (cell body fiber; A neuron projection that is found in unipolar neurons and corresponds to the region between the cell body and the point at which the single projection branches. (Gene Ontology, GO_0070852))
TOP2A, TOP2B (dna topoisomerase complex (atp-hydrolyzing); Complex that possesses DNA topoisomerase (ATP-hydrolyzing) activity. (Gene Ontology, GO_0009330))
DTHD1, PSMD10, PSMD4, PSMD5, PSMD9 (proteasome regulatory particle, base subcomplex; The subcomplex of the proteasome regulatory particle that directly associates with the proteasome core complex. (Gene Ontology, GO_0008540))
ORMDL3, SPTLC1, SPTLC2, SPTLC3, SPTSSA, SPTSSB (endoplasmic reticulum palmitoyltransferase complex; A dimeric complex of the endoplasmic reticulum that catalyzes S-palmitoylation, the addition of palmitate (C16:0) or other long-chain fatty acids to proteins at a cysteine residue. (Gene Ontology, GO_0031211))
ATP5F1B (mitochondrial proton-transporting atp synthase, catalytic core; The hexamer, comprising three alpha and three beta subunits, that possesses the catalytic activity of the mitochondrial hydrogen-transporting ATP synthase. (Gene Ontology, GO_0005754))
DUSP21, NDUFAF5, NOA1, PAM16, TAMM41 (extrinsic component of mitochondrial inner membrane; The component of mitochondrial inner membrane consisting of gene products and protein complexes that are loosely bound to one of its surfaces, but not integrated into the hydrophobic region. (Gene Ontology, GO_0031314))
TIMM10, TIMM10B, TIMM13, TIMM8B, TIMM9 (mitochondrial intermembrane space protein transporter complex; Soluble complex of the mitochondrial intermembrane space composed of various combinations of small Tim proteins; acts as a protein transporter to guide proteins to the Tim22 complex for insertion into the mitochondrial inner membrane. (Gene Ontology, GO_0042719))
